Organism: Homo sapiens
Source: Probes & Drugs

Targets (15):
- ALDH1A1 (aldehyde dehydrogenase 1 family member A1): biochemical pActivity 4.65
- ALOX15 (arachidonate 15-lipoxygenase): biochemical pActivity 5.6
- ATM (ATM serine/threonine kinase): biochemical pActivity 4.4
- CASP1 (caspase 1): biochemical pActivity 4.8
- CASP7 (caspase 7): biochemical pActivity 4.9
- FBXO3 (F-box protein 3): biochemical pActivity 4.75
- FFP: biochemical pActivity 4.3
- HBB (hemoglobin subunit beta): biochemical pActivity 4.6
- HSD17B10 (hydroxysteroid 17-beta dehydrogenase 10): biochemical pActivity 4.55
- KDM4E (lysine demethylase 4E): biochemical pActivity 4.6
- KMT2A (lysine methyltransferase 2A): biochemical pActivity 4.65
- LEF: biochemical pActivity 4.5
- MAPT (microtubule associated protein tau): biochemical pActivity 5.0
- MEN1 (menin 1): biochemical pActivity 4.65
- TGR: biochemical pActivity 4.4

Compound: WAY-320391
